RMDN1
Homo sapiens, miEAA, NPInter mature

microRNAs (28):
- hsa-miR-103a-2-5p
- hsa-miR-129-5p
- hsa-miR-132-3p
- hsa-miR-143-3p
- hsa-miR-15b-5p
- hsa-miR-16-1-3p
- hsa-miR-186-3p
- hsa-miR-195-3p
- hsa-miR-212-5p
- hsa-miR-217-5p
- hsa-miR-324-3p
- hsa-miR-34a-3p
- hsa-miR-34c-5p
- hsa-miR-3529-5p
- hsa-miR-367-3p
- hsa-miR-379-3p
- hsa-miR-384
- hsa-miR-409-5p
- hsa-miR-424-5p
- hsa-miR-449a
- hsa-miR-449b-3p
- hsa-miR-4770
- hsa-miR-497-3p
- hsa-miR-503-3p
- hsa-miR-6088
- hsa-miR-652-3p
- hsa-miR-6835-3p
- hsa-miR-6884-5p
